# peptidyl-proline 3-dioxygenase activity

Organism: Sus scrofa
Source: Gene Ontology annotations
Aspect: molecular function
Evidence codes: IEA electronic annotation

Catalysis of the reaction: peptidyl L-proline + 2-oxoglutarate + O2 = peptidyl trans-3-hydroxy-L-proline + succinate + CO2.

Genes annotated directly (1):
- OGFOD1 (2-oxoglutarate and iron dependent oxygenase domain containing 1): enables, IEA

Further genes annotated to more specific terms (3):
- P3H1 (prolyl 3-hydroxylase 1)
- P3H2 (prolyl 3-hydroxylase 2)
- P3H3 (prolyl 3-hydroxylase 3)

Identifier: GO:0031544
Parent terms: is a peptidyl-proline dioxygenase activity
Child terms with annotated genes: procollagen-proline 3-dioxygenase activity (3)
